Organism: Mus musculus
Source: Mouse Genome Informatics, Mammalian Phenotype annotations of single-gene genotypes

Genes whose perturbation gives this phenotype (3):
- Cd8a (CD8 subunit alpha): Cd8a<m2Btlr>/Cd8a<m2Btlr>
- Itk (IL2 inducible T cell kinase): Itk<m1Btlr>/Itk<m1Btlr>
- Ppp3cb (protein phosphatase 3, catalytic subunit, beta isoform): Ppp3cb<M1Btlr>/Ppp3cb<M1Btlr>; Ppp3cb<M1Btlr>/Ppp3cb<+>; Ppp3cb<m2Btlr>/Ppp3cb<m2Btlr>; 1 more

Phenotype: increased CD8-positive, alpha-beta memory T cell proliferation
increase in the ability of the a CD8-positive, alpha-beta T cell with memory phenotype indicated by being CD45RO and CD127-positive, or also described as being CD25-negative, CD44-high, and CD122- high, to undergo expansion by cell division
Identifier: MP:0011822
Parent terms: is a increased cell proliferation; is a abnormal CD8-positive, alpha-beta memory T cell proliferation
